# immunoglobulin mediated immune response

Organism: Xenopus tropicalis
Source: Gene Ontology annotations
Aspect: biological process
Evidence codes: IBA biological aspect of ancestor

An immune response mediated by immunoglobulins, whether cell-bound or in solution.

Genes annotated directly: involved in, IBA (5):
csf2rb, fcer1g, il2rb, LOC101733452, LOC101734149

Further genes annotated to more specific terms (6):
msh2, batf, rnf168, XB5734592, sanbr, LOC100135349

Identifier: GO:0016064
Synonyms: antibody-mediated immune response
Parent terms: is a B cell mediated immunity
Child terms with annotated genes: immunoglobulin production involved in immunoglobulin-mediated immune response (4); humoral immune response mediated by circulating immunoglobulin (2)
